# complement component C5a signaling pathway

Organism: Homo sapiens
Source: Gene Ontology annotations
Aspect: biological process
Evidence codes: IDA direct assay; IEA electronic annotation

A G protein-coupled receptor signaling pathway initiated by a C5a component of the complement pathway binding to a complement receptor, and ending with regulation of a downstream cellular process. C5a is a peptide derived from the C5 complement factor.

Genes annotated directly (3):
- C3AR1 (complement C3a receptor 1): involved in, IEA
- C5AR2 (complement C5a receptor 2): involved in, IEA
- C5AR1 (complement C5a receptor 1): involved in, IDA PMID:10571060

Identifier: GO:0038178
Synonyms: complement component C5a-induced signaling pathway
Parent terms: is a complement receptor mediated signaling pathway; is a G protein-coupled receptor signaling pathway
